Set: Spinocerebellar Degeneration
Species: Homo sapiens
Database: Enrichr library GeDiPNet 2023
Set type: genes associated with a disease
Resource: http://gedipnet.bicnirrh.res.in/

Genes (9):
ATXN1 TDP1 SIL1 ATXN3 ATXN2 GCLC GJB1 SUOX PLP1
